GO term: autolysosome
Species: Canis lupus familiaris
Database: Gene Ontology annotations
Description: A type of secondary lysosome in which a primary lysosome has fused with the outer membrane of an autophagosome or amphisome. It is involved in the second step of autophagy in which it degrades contents with acidic lysosomal hydrolases.
Identifier: GO:0044754
Synonyms: AVd; degrading autophagic vacuole
Parent terms: is a secondary lysosome
Child terms with annotated genes: autolysosome membrane (5); autolysosome lumen (1)
Aspect: cellular component
Evidence codes: IEA electronic annotation; ISS sequence or structural similarity

Genes annotated directly (2):
- CLN3 (CLN3 lysosomal/endosomal transmembrane protein, battenin): located in, IEA; ISS
- FTL (ferritin light chain): located in, ISS; IEA

Genes annotated directly: located in, IEA (6):
A0A8I3NVK3, A0A8I3S221, LAMP1, LOC102154317, LOC484507, LRRK2

Further genes annotated to more specific terms (6):
- PLEKHM1 (pleckstrin homology and RUN domain containing M1)
- RAB39B (RAB39B, member RAS oncogene family)
- RAB39A (RAB39A, member RAS oncogene family)
- STX17 (syntaxin 17)
- RAB30 (RAB30, member RAS oncogene family)
- GAA (alpha glucosidase)
